Organism: Homo sapiens
Source: Alliance of Genome Resources disease annotations
Evidence codes: IAGP association of genotype and phenotype; IEA electronic annotation

Associated genes (1):
- HADHA (hydroxyacyl-CoA dehydrogenase trifunctional multienzyme complex subunit alpha): implicated, IAGP | implicated via orthology, IEA based on Hadha (Mmu)

Disease: long chain 3-hydroxyacyl-CoA dehydrogenase deficiency
A lipid metabolism disorder characterized by early-onset cardiomyopathy, hypoglycemia, neuropathy, and pigmentary retinopathy, and sudden death that has material basis in homozygous or compound heterozygous mutations in the gene encoding long-chain hydroxyacyl-CoA dehydrogenase. The effect of the mutation on enzyme activity results solely from a deficiency in long-chain 3-hydroxyacyl-CoA dehydrogenase.
Identifier: DOID:0061186
Synonyms: deficiency of long-chain 3-hydroxyacyl-coenzyme A dehydrogenase; deficiency of long-chain acyl-CoA dehydrogenase; LCHADD; LCHAD deficiency; LCHAD deficiency with maternal acute fatty liver of pregnancy; long-chain acyl-CoA dehydrogenase deficiency
Parent terms: is a autosomal recessive disease; is a lipid metabolism disorder
